Organism: Xenopus tropicalis
Source: Gene Ontology annotations
Aspect: biological process
Evidence codes: IBA biological aspect of ancestor; IEA electronic annotation

Genes annotated directly (3):
- LOC116411653 (retinoic acid receptor responder protein 2-like): acts upstream of or within, IEA | involved in, IBA
- LOC116411652 (retinoic acid receptor responder protein 2-like): acts upstream of or within, IEA
- rarres2 (retinoic acid receptor responder (tazarotene induced) 2): acts upstream of or within, IEA | involved in, IBA

Further genes annotated to more specific terms (5):
abhd5, etfbkmt, pnpla2, pnpla3, tysnd1

GO term: regulation of lipid catabolic process
Any process that modulates the frequency, rate, or extent of the chemical reactions and pathways resulting in the breakdown of lipids.
Identifier: GO:0050994
Synonyms: regulation of lipid breakdown; regulation of lipid catabolism; regulation of lipid degradation
Parent terms: is a regulation of catabolic process; is a regulation of lipid metabolic process
Regulates: regulates lipid catabolic process
Child terms with annotated genes: regulation of triglyceride catabolic process (3); regulation of fatty acid beta-oxidation (2); negative regulation of lipid catabolic process (1); positive regulation of lipid catabolic process (3)
